Organism: Homo sapiens
Source: Enrichr library Rummagene signatures
Set type: gene sets mined from supplementary tables of open-access papers
Resource: https://rummagene.com/

Labelled up (743):
AAGAB, AARS1, ABCD2, ABHD4, ABITRAM, ACSL4, ADAM11, ADD1, ADM, ADNP, AEBP2, AFF1, AGO1, AGPAT3, ALCAM, ALDH5A1, ALKBH2, ALS2, AMIGO2, AMOT, ANKIB1, ANKRD11, ANKRD40, ANO6, ANXA11,
AP2M1, AP3D1, AP5Z1, APBB2, APLP2, APMAP, APP, ARFGEF2, ARGLU1, ARID1B, ARID3B, ARL6IP5, ARPC3, ARRDC3, ASB6, ASH1L, ASIC1, ASNS, ASPHD1, ATF6, ATF6B, ATG101, ATG14, ATP6AP1, ATP6V0E1,
ATRN, ATXN1, ATXN1L, ATXN7L3B, AZI2, B3GAT3, B4GALT1, B4GALT5, B4GALT6, BACH1, BAG5, BAZ2A, BBC3, BBX, BCAT1, BCCIP, BCL6, BDNF, BFAR, BICD2, BID, BIN1, BIRC2, BIRC3, BLOC1S6,
BLTP2, BMPR2, BRD4, BRK1, BRWD3, BSDC1, BTBD3, BTBD7, C2CD2, CABLES1, CACNA2D1, CACUL1, CALCOCO1, CALD1, CAMK1D, CAPN5, CARS1, CAV1, CBS, CCDC28A, CCDC80, CCDC90B, CCDC97, CCNYL1, CCNYL2,
CCNYL3, CDC14B, CDC14C, CDC42EP1, CDK6, CDKN1B, CDKN2A, CDKN2B, CDV3, CDYL, CFAP57, CFDP1, CHAC1, CHAMP1, CHD2, CHD3, CHD7, CHID1, CHPF2, CHRAC1, CITED2, CLCN3, CLCN5, CLCN7, CLDN1,
CLPTM1L, CLU, CMTM3, CMTR2, CNNM1, CNOT12, CNOT4, CNOT8, COG2, COL4A5, COLGALT1, COPS7A, COX7A2L, COX7C, CREBBP, CREBRF, CRIM1, CRK, CSNK1G1, CTR9, CTSA, CTSC, CTSD, CTSF, CTTN,
CTTNBP2NL, CUL5, CUTA, CUTC, DACT1, DCAF10, DCAF5, DCBLD2, DCPH1, DDAH1, DDIT3, DDX18, DDX42, DEF8, DHX34, DKK3, DLC1, DNAJB4, DNAJC10, DNASE2, DOLK, DPY19L3, DPYD, DUSP16, DUSP22,
DUSP5, DYRK1B, DZIP1, E2F6, EGLN1, EIF2AK4, EIF2S3, EIF2S3B, EIF4E2, ELK3, EML4, ENTPD4, EPB41, EPHA5, EPN1, ERCC1, ERF, ERGIC2, ERP29, ETS1, EXOC3, EXT1, F2R, FAM168A, FAM199X,
FAM204A, FAM217B, FAM219B, FAM222B, FAM32A, FAM53C, FAM8A1, FAT4, FBXL5, FBXO10, FCHO2, FGD6, FKBP14, FKBP15, FOXO3, FOXO4, FRMD5, FRMD6, FRS2, G3BP2, GABARAPL1, GABARAPL3, GALNT1, GALNT10, GALNT11,
GALNT7, GATD1, GCC2, GCLC, GCNT2, GDF11, GGA2, GID4, GMIP, GNA12, GNS, GOLGA1, GOLGA4, GOLGB1, GOLIM4, GON7, GPATCH4, GPCPD1, GPR176, GRB2, GRINA, GSE1, GTF2E2, GULP1, H1-2,
H2AC4, H2AC8, H2BC13, H2BC5, HABP4, HBP1, HDAC5, HDAC9, HERPUD1, HEXB, HEXIM1, HIF1AN, HIVEP2, HMG20A, HMGA2, HMOX1, HNRNPF, HOXC8, HPS1, HSPA5, ID2, IFNAR1, IGF1R, IGF2BP3, IGF2R,
IGFBP3, IL1RAP, IL27RA, INA, INPP4B, INPP5K, INTS14, IRS1, ISG20L2, ITGA5, ITGAV, ITM2B, ITM2C, ITPR1, IVNS1ABP, IWS1, JARID2, JDP2, JMY, JPT2, JTB, KBTBD8, KCTD2, KCTD3, KCTD7,
KDM3A, KDM4A, KDM5A, KDM6B, KIF5A, KIRREL1, KITLG, KLF3, KLF9, KLHL24, KLHL36, KRABD5, LAMB2, LAMP1, LAPTM4A, LATS2, LDB1, LENG8, LIMK1, LIN28B, LPGAT1, LRATD2, LRIF1, LRRC4C, LRRC8A,
LRRC8D, LRRFIP1, LUZP1, LYSMD3, LZIC, LZTFL1, MACF1, MAGI1, MAML1, MAP1LC3A, MAP1LC3B, MAP1LC3B2, MAP2, MAP3K2, MAP4K4, MARCHF8, MARCKSL1, MARF1, MARK4, MBNL2, MBTD1, MCCC1, MDK, MECP2, MED13L,
MED15, MED28, MED29, MEF2C, MEF2D, MEX3C, MFAP3, MGAT1, MGAT4B, MIA3, MIEF1, MIMS1, MINK1, MLEC, MLLT1, MON1B, MSI2, MTF1, MTIF2, MTRF1L, MUC15, MUS81, N4BP2L2, NCKAP5L, NCOA3,
NCOA6, NCSTN, NDUFAF4, NECTIN2, NECTIN3, NEK6, NEU1, NFE2L3, NFIB, NGFR, NIBAN1, NID1, NIPAL3, NISCH, NOL11, NOL4L, NOP14, NPFFR2, NPHP3, NR2F1, NR2F2, NRBP2, NRIP1, NSD1, NSRP1,
NT5E, NTM, NUDT16, OGA, OGT, OPTN, OSER1, OSGIN2, OSTM1, PABPN1, PAIP2, PAK1IP1, PAM, PANX1, PARD3, PARP8, PASD1, PBXIP1, PCED1B, PCLO, PCMTD2, PDAP1, PDCD2, PDE4A, PDGFC,
PDIA4, PDPR, PEBP1, PEG10, PEPD, PEX11B, PEX2, PEX6, PGPEP1, PHACTR4, PHC1, PHF23, PHLDA1, PI4KB, PICALM, PLAGL2, PLEKHA5, PLEKHA8, PLEKHA8P1, PLK2, PLOD1, PLXNA1, PNISR, PNRC1, PODXL2,
POLR1B, POLR3G, PON2, POP5, PPCS, PPDPF, PPP1R9B, PPP2R5A, PRDM4, PRKAG2, PROS1, PRPF38A, PSAT1, PSD3, PSEN1, PTPN13, PTPN21, PTPRF, PURB, PXDN, RAB13, RAB15, RAB29, RAB5A, RABEP1,
RABL6, RALBP1, RBM19, RBM25, RBMS3, RCC2, RDH10, RDX, REEP3, RETREG2, RFLNB, RGS5, RHOB, RHOBTB3, RIC8A, RICTOR, RIMKLB, RIOX2, RIPK1, RND3, RNF11, RNF139, RNF19A, RNF40, RNF6,
RNF7, RNMT, RPL11, RPL12, RPL22, RPP25, RPRD1A, RPRD2, RRP36, RSL24D1, RTN4, SALL3, SAMD12, SAP30L, SAT2, SATB1, SCFD1, SCYL2, SDC3, SDF4, SECISBP2, SECISBP2L, SEL1L, SEMA3A, SEMA3C,
SEMA3E, SEPTIN2, SERP1, SESN2, SETD5, SFXN3, SGK1, SGPL1, SGSM3, SH2B1, SH3D19, SHC1, SIX4, SKA2, SLC11A2, SLC16A9, SLC25A24, SLC2A13, SLC2A14, SLC2A3, SLC35B2, SLC38A1, SLC38A10, SLC48A1, SLC7A11,
SMARCC1, SNAP23, SNX12, SNX16, SNX33, SNX6, SNX8, SORL1, SOS1, SOX12, SOX4, SP100, SPACDR, SPART, SPAST, SPATS2, SPCS3, SPEN, SPG21, SPIRE1, SPR, SPRED1, SPRY2, SPRY4, SRP14,
SRPK2, SRSF4, SSH2, SSR4, ST3GAL2, STC2, STK10, STK40, STX3, STXBP5, SUDS3, SUPT5H, SYAP1, SYBU, SYDE1, SYNE1, SYNJ2BP, SYT15, SYT15B, TAB3, TAF1, TAF1L, TBC1D2, TBC1D20, TBC1D4,
TBC1D9B, TBKBP1, TBL1X, TBL1Y, TCF4, TCF7L2, TDRD9, TECPR2, TENT5A, TERF2, TET3, TEX10, TGFB2, TGFBR2, TGIF1, TGIF2, TIMP2, TIPARP, TLE1, TMBIM6, TMED5, TMED9, TMEM123, TMEM184B, TMEM219,
TMEM267, TMEM67, TNFAIP1, TNFRSF10A, TNFRSF10B, TNFRSF10C, TNFRSF10D, TNIP2, TNRC6A, TOB2, TPP1, TPRG1L, TRIB3, TRIM37, TRIM38, TRIM41, TRIM44, TRMT11, TRPM7, TRPS1, TSC1, TSC22D1, TSC22D2, TSPAN9, TTC14,
TULP3, UBALD1, UBE2D1, UBE2H, UBE2Q2, UBE2W, UBTD2, UFL1, UFM1, USP24, UTP25, UTP3, VAC14, VAMP1, VAMP7, VCAN, VCPIP1, VDR, VPS33A, VPS37B, VPS39, VTI1B, WARS1, WASF1, WDR11,
WDR4, WDR81, WDR87, WWP2, YOD1, YPEL5, YTHDC2, YY1, ZBTB1, ZBTB10, ZBTB38, ZBTB40, ZBTB44, ZBTB5, ZBTB7B, ZC3H11A, ZC3H11B, ZDHHC9, ZEB2, ZER1, ZFAND3, ZFC3H1, ZFP36L1, ZFP82, ZFYVE1,
ZFYVE26, ZKSCAN1, ZKSCAN5, ZKSCAN8, ZMYM2, ZNF107, ZNF117, ZNF146, ZNF148, ZNF208, ZNF221, ZNF251, ZNF260, ZNF281, ZNF284, ZNF292, ZNF394, ZNF45, ZNF490, ZNF518B, ZNF566, ZNF595, ZNF608, ZNF644, ZNF664,
ZNF667, ZNF708, ZNF716, ZNF718, ZNF726, ZNF728, ZNF729, ZNF732, ZNF740, ZNF880, ZNF90, ZNF91, ZNF99, ZNFX1, ZNHIT1, ZNHIT6, ZRANB2, ZSCAN29

Gene set: PMC5828395-supp Gad.303784.117 Supplemental Table S1 RNA-seq.xlsx-shH2AFZ Up Genes-id
Study: PMC5828395
